Compound: NSC-50187
Species: Homo sapiens
Database: Probes & Drugs

Targets (5):
- FTL (ferritin light chain): biochemical pActivity 4.3
- MAOB (monoamine oxidase B): cellular pActivity 5.66
- MAPT (microtubule associated protein tau): biochemical pActivity 4.9
- NPC1 (NPC intracellular cholesterol transporter 1): biochemical pActivity 5.25
- RAB9A (RAB9A, member RAS oncogene family): biochemical pActivity 5.55
